Organism: Homo sapiens
Source: miEAA, GO Annotations indirect mature

microRNAs (173):
hsa-miR-144-3p, hsa-miR-6836-3p, hsa-miR-660-5p, hsa-miR-320b, hsa-miR-101-3p, hsa-miR-365b-5p, hsa-miR-618, hsa-miR-329-3p, hsa-miR-26a-5p, hsa-miR-6895-3p, hsa-miR-5000-5p, hsa-miR-320a-3p, hsa-miR-362-3p, hsa-miR-8065, hsa-miR-93-5p, hsa-miR-518a-5p, hsa-miR-593-3p, hsa-miR-133a-3p, hsa-miR-6811-3p, hsa-miR-200a-3p, hsa-miR-1207-5p, hsa-miR-6514-3p, hsa-miR-876-3p, hsa-miR-615-5p, hsa-miR-8080,
hsa-miR-6778-3p, hsa-miR-5088-3p, hsa-miR-4680-5p, hsa-miR-6734-3p, hsa-miR-512-5p, hsa-miR-6717-5p, hsa-miR-320d, hsa-miR-6739-5p, hsa-let-7g-3p, hsa-miR-4773, hsa-miR-6845-3p, hsa-miR-29b-3p, hsa-miR-7704, hsa-miR-139-5p, hsa-miR-626, hsa-miR-16-5p, hsa-miR-5682, hsa-miR-30c-5p, hsa-miR-767-5p, hsa-miR-130b-5p, hsa-miR-615-3p, hsa-miR-3189-5p, hsa-miR-6783-5p, hsa-miR-4539, hsa-miR-661,
hsa-miR-5688, hsa-miR-1469, hsa-miR-206, hsa-miR-4452, hsa-miR-125a-5p, hsa-miR-7159-3p, hsa-miR-7150, hsa-miR-4651, hsa-miR-155-5p, hsa-miR-193b-3p, hsa-miR-339-3p, hsa-miR-30d-5p, hsa-miR-642b-3p, hsa-miR-106b-5p, hsa-miR-153-3p, hsa-miR-30e-5p, hsa-miR-20b-5p, hsa-miR-3153, hsa-miR-214-5p, hsa-miR-6818-3p, hsa-miR-4441, hsa-miR-124-3p, hsa-miR-3184-3p, hsa-miR-1912-3p, hsa-miR-17-5p,
hsa-miR-4758-3p, hsa-miR-186-5p, hsa-miR-4763-3p, hsa-miR-5193, hsa-miR-6737-5p, hsa-miR-4287, hsa-miR-148b-5p, hsa-miR-211-3p, hsa-miR-3199, hsa-miR-6757-5p, hsa-miR-4270, hsa-miR-26b-5p, hsa-miR-6747-3p, hsa-miR-133b, hsa-miR-6771-3p, hsa-miR-582-5p, hsa-miR-5699-5p, hsa-miR-760, hsa-miR-6887-3p, hsa-miR-5002-3p, hsa-miR-6829-3p, hsa-miR-1249-3p, hsa-miR-34a-5p, hsa-miR-4664-5p, hsa-miR-5694,
hsa-miR-32-5p, hsa-miR-181b-5p, hsa-miR-6871-3p, hsa-miR-320c, hsa-miR-151a-3p, hsa-miR-596, hsa-miR-125b-5p, hsa-miR-642a-3p, hsa-miR-7153-3p, hsa-miR-1295b-5p, hsa-miR-629-3p, hsa-miR-6747-5p, hsa-miR-6722-3p, hsa-miR-6890-5p, hsa-miR-8073, hsa-miR-342-5p, hsa-miR-6754-5p, hsa-miR-1288-3p, hsa-miR-8053, hsa-miR-15a-5p, hsa-miR-98-5p, hsa-miR-6819-5p, hsa-miR-181a-5p, hsa-miR-6793-3p, hsa-miR-6749-3p,
hsa-miR-4429, hsa-miR-365a-5p, hsa-miR-744-3p, hsa-miR-20a-5p, hsa-miR-3130-5p, hsa-miR-3127-5p, hsa-miR-8067, hsa-miR-29a-3p, hsa-miR-892b, hsa-miR-660-3p, hsa-miR-4482-5p, hsa-miR-193a-3p, hsa-miR-335-5p, hsa-miR-6791-3p, hsa-miR-8052, hsa-miR-519d-3p, hsa-miR-1913, hsa-miR-24-3p, hsa-miR-6508-5p, hsa-miR-6881-3p, hsa-miR-1-3p, hsa-miR-877-3p, hsa-miR-6733-5p, hsa-miR-545-5p, hsa-miR-6812-5p,
hsa-miR-1264, hsa-miR-532-5p, hsa-miR-92b-3p, hsa-miR-4736, hsa-miR-92a-3p, hsa-miR-4633-5p, hsa-miR-761, hsa-miR-132-3p, hsa-miR-1909-3p, hsa-miR-302b-3p, hsa-miR-495-3p, hsa-miR-29c-3p, hsa-miR-141-3p, hsa-miR-221-5p, hsa-miR-324-3p, hsa-miR-6730-3p, hsa-miR-7702, hsa-miR-4293, hsa-miR-3679-3p, hsa-miR-6876-3p, hsa-miR-4685-3p, hsa-miR-4279, hsa-miR-608

microRNA set: cellular homeostasis (GO:0019725)
